Exine
Homo sapiens, Enrichr library Jensen COMPARTMENTS

Set type: proteins located in a subcellular compartment
Resource: http://compartments.jensenlab.org/

Genes (90):
A1BG, ABCA4, ADAM8, ADGRV1, AGPS, ARAF, ARL2, AXIN2, CA8, CDH23, CDIPT, CEACAM16, CEMIP, CEP63, CHIT1, CHST14, CNTN2, COCH, COL11A2, COL9A3, CRYM, DDX3X, DIAPH1, DNAAF10, DSG1,
DSPP, FA2H, GJB2, GJB3, GJB6, GP2, GPSM2, GSTA2, GUSB, HTR2A, ITSN2, KCNQ4, KIF5B, KNL1, LAMTOR5, LBX1, LHFPL5, LSM4, MATK, MCPH1, MT-RNR1, MT-TF, MT-TS1, MYH9, MYO15A,
MYO6, MYO7A, NCBP1, NFASC, NLN, NTF3, OTOA, OTOF, OTOG, PAX3, PCDH15, PDC, PDCL, PEG10, PJVK, POU3F4, POU4F3, PRND, PTPRQ, SERINC3, SLC20A1, SLC26A4, SLC32A1, SPEG, STRC,
TCF20, TECTA, TECTB, THOC6, TMC1, TMEM54, TMPRSS3, TMPRSS4, TNFRSF10B, TPH1, USH1C, USH2A, USP1, USP2, WFS1
